Organism: Mus musculus
Source: Gene Ontology annotations
Aspect: biological process
Evidence codes: ISO sequence orthology

Genes annotated directly (1):
- Cyp4f15 (cytochrome P450, family 4, subfamily f, polypeptide 15): involved in, ISO

Further genes annotated to more specific terms (3):
Cbr1, Cbr3, Cbr1b

GO term: vitamin K catabolic process
The chemical reactions and pathways resulting in the breakdown of any of the forms of vitamin K, quinone-derived vitamins which are involved in the synthesis of blood-clotting factors in mammals.
Identifier: GO:0042377
Synonyms: naphthoquinone catabolic process; naphthoquinone catabolism; vitamin K breakdown; vitamin K catabolism; vitamin K degradation
Parent terms: is a ketone catabolic process; is a fat-soluble vitamin catabolic process; is a vitamin K metabolic process
Child terms with annotated genes: phylloquinone catabolic process (4)
